Transcription factor: ZNF613 (zinc finger protein 613)
Species: Homo sapiens
Database: ChEA3 tissue library, heart
Content: genes co-expressed with the factor in samples of this tissue

Co-expressed genes (300):
ZNF525, KNOP1, ZNF649, API5, VSIG10, ZBTB35, TTF2, ZNF845, ZNF28, WRN, ZNF786, RPP38, BICD1, DHX57, ZNF614, PRKX, DTNB, NARS2, ERCC8, FAM149B1, TAF1A, HAUS2, EDRF1, CSNK2A1, ZCCHC7,
STX6, GNPNAT1, NANP, ZNF761, HSPA14, OIP5, MTERF1, ZNF701, RPL7L1, ZNF600, WDR89, NUS1, CDC40, ZNF232, RNF2, WDR70, RP11-423H2.1, USP10, DFFA, SPTY2D1, NOL10, NIFK, BMS1, CCNC, MYCL,
LSM11, EBPL, POLR1E, METTL6, NVL, TMEM260, CEBPZ, ACVR2A, ZNF416, ZNF578, XKR7, THUMPD3, USP6NL, TMEM254, ZNF140, DONSON, ZNF286B, RSRC1, ZNF322, SGO1, HAUS6, MIS12, CNOT10, SLC25A15, MED6,
SASS6, TTC5, ZDHHC20, FAM86DP, CCDC18, ZNF256, CENPV, EAF1, ZSCAN32, SLC37A4, LL22NC03-80A10.6, ST13, EIF4E2, MAL2, CHST6, RFX5, ZMYM4, SMIM15, ZNF273, DGUOK, STXBP4, ANKEF1, RBM47, SCG3, MNAT1,
TTC4, GALNT7, ZNF836, TMEM167A, GPN1, WDR77, HNRNPA1L2, NSUN3, ACBD6, DNAH14, TRIM39, ZNF549, PA2G4, SHQ1, CTTNBP2NL, OBI1, CDC14A, ARSL, NUP37, FAR2, DCTN5, EXOSC10, TJP3, C21orf91, MCPH1,
USP3, ZNF816, CARHSP1, BEND3, SLC38A9, DDX19B, A2ML1, TRIM37, CEP152, SHLD2, GTF3C2, B4GALT4, CENPN, ZNF433, ZNF876P, PRMT5, ZNF778, SMPDL3B, GRPR, NBPF3, STAM, POT1, ZNF22, ELOA, WARS2,
CCNF, ZBTB1, GRTP1, UBE2Q2, ZNF625, HNRNPU, TMC7, DNAAF10, CDC123, ODF2, CSNK1G1, C5orf34, ZNF702P, ZNF616, NOP14, E2F5, PARG, NOB1, ZYG11A, RAD50, IWS1, STIM2, HEATR3, C2orf69, DIAPH2,
PPFIA1, TBCE, DET1, WASHC2C, DNMBP, TLK2, ZKSCAN7, ZIK1, KIF27, UNC119B, RBM4B, CRISPLD1, LRRC37B, RIPK4, TUBA1C, ZNF773, CFAP91, FAM86B1, ZNF551, CREB1, IK, CKS1B, HLA-DPB2, RMP64, PRPF18,
DPY30, COCH, ERI1, EIF2AK3, BCR, HAUS4, CERS2, MPHOSPH10, STRBP, KCTD14, YAP1, LSG1, DHX29, TOPORS, THAP9, MCM9, AMMECR1L, TSGA10IP, PDP2, ZC3H12B, MACC1, UHRF2, DPH3, B4GALT6, ZNF829,
FAM53C, ZNF195, RCC2, TAF5L, SLC25A24, ANKRD6, CYB5B, ZC3HC1, LEMD1, RCAN3, IFT70B, SENP8, MRPL9, RNF26, PHLPP2, LARS1, DTWD1, SIAH1, BICDL2, YAE1, CHRNA5, IQCK, ANKRD13C-DT, ORC3, TMF1,
PTPN9, AC011043.1, PRIM2, MYCBP, FAM86B3P, MRPS31, NCAPD3, ZNF321P, CHMP1B2P, SNX10, FAM86C1P, ZNF569, HMGN4, SYNE4, MITD1, ACBD3, LRP8, CTD-2331H12.8, NLN, SPIN4, HSD11B2, RAB11FIP2, ALG10, VENTX, PSPC1,
B3GALT5, UBE2L3, MT1H, WASHC5, MYB, TMEM128, CSNK1A1, IFT70A, CR1L, EXO5, NBPF12, U47924.6, MTRF1L, SUZ12P1, OR7E12P, WWOX, MON1B, DFFB, LRRC37A17P, MED18, KHDRBS2, PHKG2, MEAK7, LRRC37BP1, ROCK1
